cortical endoplasmic reticulum
Homo sapiens, Harmonizome dataset GO Cellular Component Annotations 2025

A cortical network of highly dynamic tubules that are juxtaposed to the plasma membrane and undergo ring closure and tubule-branching movements. (Gene Ontology, GO_0032541)

Link: http://amigo.geneontology.org/amigo/term/GO:0032541
Set type: cellular component
Association: gene-cellular component associations from curated gene annotations
Measurement: association by literature curation

Genes (8):
- STIM1 (stromal interaction molecule 1)
- OSBPL8 (oxysterol binding protein like 8)
- C2CD2L (C2CD2 like)
- TMEM201 (transmembrane protein 201)
- ASPH (aspartate beta-hydroxylase)
- STIMATE (STIM activating enhancer)
- ARV1 (ARV1 fatty acid homeostasis modulator)
- EMD (emerin)
